Organism: Homo sapiens
Source: Enrichr library Enrichr Users Contributed Lists 2020
Set type: gene lists contributed by users
Resource: https://maayanlab.cloud/Enrichr

Genes (109):
ABT1, ACOT4, AFF4, ANXA7, APLP2, ARPP19, ARRDC3, ATRIP, AZI2, BCL2L13, BMF, CCDC186, CCDC59, CCNK, CCPG1, COPA, CSDE1, CYB5R2, DDHD2, EPSTI1, EXPH5, FAM204A, GABARAPL1, GABARAPL3, GBP1,
GBP2, GBP3, GTPBP10, HARS2, HBS1L, IFIT1, IFIT1B, IFNA1, IFNA10, IFNA13, IFNA14, IFNA16, IFNA17, IFNA2, IFNA21, IFNA4, IFNA5, IFNA6, IFNA7, IFNA8, IRF9, KBTBD2, KLF7, KLHL5, LANCL2,
LAP3, LGALS3BP, LRRC28, LYN, MAGEC2, MMADHC, MNS1, MTCH2, MVP, NAPSA, NDUFS2, NFATC1, NFATC2, NFE2L1, NFKB1, NRBP1, PGPEP1, PIK3IP1, PJA2, PRPF18, PSMC1, PSMD4, RAB5A, RALY, RHNO1,
S100A4, SAP30L, SEMA7A, SFR1, SIPA1L1, SLC25A51, SLC25A52, SLC41A2, SLC71A1, SMARCC2, SMPD4, SOS2, SUGT1, SUMO1, TAF11, TAPT1, THUMPD1, TRAM1, TRAPPC13, TSC22D3, TSPAN13, TSTD2, U2SURP, UBALD2, UBAP1,
UBE2B, UBOX5, UTP23, WTAP, XRN1, ZNF124, ZNF136, ZNF383, ZNF670

Gene list: BM aPC vs PB aPC in MM
